# nuclear RNA surveillance

Organism: Mus musculus
Source: Gene Ontology annotations
Aspect: biological process
Evidence codes: IDA direct assay; IEA electronic annotation; ISO sequence orthology

A process that identifies and degrades defective or aberrant RNAs within the nucleus.

Genes annotated directly (2):
- Wdr82 (WD repeat domain containing 82): involved in, IDA PMID:33767452; IEA; ISO
- Zc3h4 (zinc finger CCCH-type containing 4): involved in, IDA PMID:33767452; IEA; ISO

Further genes annotated to more specific terms (39):
- Armc5 (armadillo repeat containing 5)
- Cdk7 (cyclin dependent kinase 7)
- Cul3 (cullin 3)
- Dis3 (DIS3 homolog, exosome endoribonuclease and 3'-5' exoribonuclease)
- Dxo (decapping exoribonuclease)
- Exosc10 (exosome component 10)
- Exosc2 (exosome component 2)
- Exosc3 (exosome component 3)
- Exosc4 (exosome component 4)
- Exosc5 (exosome component 5)
- Exosc6 (exosome component 6)
- Exosc7 (exosome component 7)
- Exosc8 (exosome component 8)
- Exosc9 (exosome component 9)
- Hnrnpm (heterogeneous nuclear ribonucleoprotein M)
- Ints1 (integrator complex subunit 1)
- Ints10 (integrator complex subunit 10)
- Ints11 (integrator complex subunit 11)
- Ints12 (integrator complex subunit 12)
- Ints13 (integrator complex subunit 13)
- Ints14 (integrator complex subunit 14)
- Ints15 (integrator complex subunit 15)
- Ints2 (integrator complex subunit 2)
- Ints3 (integrator complex subunit 3)
- Ints4 (integrator complex subunit 4)
- Ints5 (integrator complex subunit 5)
- Ints6 (integrator complex subunit 6)
- Ints7 (integrator complex subunit 7)
- Ints8 (integrator complex subunit 8)
- Ints9 (integrator complex subunit 9)
- Magoh (mago homolog, exon junction complex core component)
- Magohb (mago homolog B, exon junction complex core component)
- Myef2 (myelin basic protein expression factor 2, repressor)
- Ppp2ca (protein phosphatase 2 (formerly 2A), catalytic subunit, alpha isoform)
- Ppp2r1a (protein phosphatase 2, regulatory subunit A, alpha)
- Rbx1 (ring-box 1)
- Swt1 (SWT1 RNA endoribonuclease homolog (S. cerevisiae))
- Xrn1 (5'-3' exoribonuclease 1)
- Zcchc7 (zinc finger, CCHC domain containing 7)

Identifier: GO:0071027
Synonyms: nuclear aberrant RNA catabolic process; nuclear RNA quality control
Parent terms: is a RNA surveillance
Child terms with annotated genes: nuclear mRNA surveillance (16); nuclear polyadenylation-dependent rRNA catabolic process (7); nuclear polyadenylation-dependent snoRNA catabolic process (2); nuclear polyadenylation-dependent snRNA catabolic process (2); TRAMP-dependent tRNA surveillance pathway (7); nuclear polyadenylation-dependent CUT catabolic process (2); antisense RNA transcript catabolic process (1); RNA polymerase II transcription initiation surveillance (21)
